# PC(24:1(15Z)/16:0)

Organism: Homo sapiens
Source: Harmonizome dataset HMDB Metabolites of Enzymes
Set type: metabolite
Association: protein-metabolite associations by manual literature curation
Measurement: association by literature curation

Genes (77):
PLTP, LPCAT3, PLA2G2E, ATP8A2, PLA2G12A, LYPLA2, PITPNB, PLA2G2A, ATP11C, PLA2G4A, PLD4, CEPT1, APOA5, SCGB1A1, ATP10D, PITPNM2, CHPT1, ABCB4, PLD1, SGMS1, LCAT, PLA2G15, PITPNM3, PLA2G1B, PLA2G5,
PTDSS1, PCTP, ATP11B, PLD3, LRAT, PLCD3, PNPLA6, PLA2G12B, PLA2G4C, PITPNA, PLA2G6, PCYT1B, PLSCR1, ATP8A1, ATP8B2, PLA2G4D, PLSCR2, ATP11A, CLC, PLA2G4E, PEBP4, ATP10A, PLA2G4B, PCYT1A, MOGAT2,
LPCAT2, PLA2G3, SGMS2, PLSCR5, ATP9A, LYPLA1, PLA2G2C, ATP8B3, ATP8B1, LPCAT1, CHKA, PLSCR3, PLSCR4, PLA2G2F, BDH1, PLA2G2D, PEMT, ATP8B4, PLD2, ATP10B, PLB1, PLA2G10, PITPNM1, PLA2G4F, ARFGAP1,
PEBP1, PLD6

Link: http://www.hmdb.ca/metabolites/HMDB08791
